# UCGGGAA

Organism: Sus scrofa
Source: miEAA, miRBase Seed family mature

microRNAs (1):
ssc-miR-425-3p
